Organism: Xenopus laevis
Source: Alliance of Genome Resources disease annotations
Evidence codes: IEA electronic annotation

Associated genes (1):
- pigw.S (phosphatidylinositol glycan anchor biosynthesis class W S homeolog): implicated via orthology, IEA based on PIGW (Hsa)

Disease: hyperphosphatasia with impaired intellectual development syndrome 5
A hyperphosphatasia with impaired intellectual development syndrome that has material basis in homozygous or compound heterozygous mutation in the PIGW gene on chromosome 17q12.
Identifier: DOID:0070432
Synonyms: glycosylphosphatidylinositol biosynthesis defect 11; GPIBD11; HPMRS5; HYPERPHOSPHATASIA WITH INTELLECTUAL DISABILITY SYNDROME 5; Hyperphosphatasia with Mental Retardation Syndrome 5; PIGW-RELATED CONDITION
Parent terms: is a hyperphosphatasia with impaired intellectual development syndrome; is a Glycosylphosphatidylinositol Deficiency
